GO term: oxidoreductase activity, acting on paired donors, with incorporation or reduction of molecular oxygen, reduced pteridine as one donor, and incorporation of one atom of oxygen
Species: Dictyostelium discoideum
Database: Gene Ontology annotations
Description: Catalysis of an oxidation-reduction (redox) reaction in which hydrogen or electrons are transferred from reduced pteridine and one other donor, and one atom of oxygen is incorporated into one donor.
Identifier: GO:0016714
Parent terms: is a monooxygenase activity; is a oxidoreductase activity, acting on paired donors, with incorporation or reduction of molecular oxygen
Child terms with annotated genes: phenylalanine 4-monooxygenase activity (1); tryptophan 5-monooxygenase activity (1); glyceryl-ether monooxygenase activity (3)
Aspect: molecular function
Evidence codes: IEA electronic annotation

Genes annotated directly (1):
- pah (phenylalanine 4-monooxygenase): enables, IEA

Further genes annotated to more specific terms (3):
DDB_G0277137, DDB_G0282137, DDB_G0281443
